Organism: Sus scrofa
Source: Gene Ontology annotations
Aspect: biological process
Evidence codes: IBA biological aspect of ancestor; IEA electronic annotation

Genes annotated directly (1):
- TP53BP1 (tumor protein p53 binding protein 1): involved in, IBA; IEA

Genes annotated directly: involved in, IEA (7):
- ZBTB7A (zinc finger and BTB domain containing 7A)
- UVRAG (UV radiation resistance associated)
- ERCC6L2 (ERCC excision repair 6 like 2)
- LIG4 (DNA ligase 4)
- TOPBP1 (DNA topoisomerase II binding protein 1)
- ERCC8 (ERCC excision repair 8, CSA ubiquitin ligase complex subunit)
- XRCC6 (X-ray repair cross complementing 6)

GO term: double-strand break repair via classical nonhomologous end joining
An instance of double-strand break repair via nonhomologous end joining that requires a number of factors important for V(D)J recombination, including the KU70/80 heterodimer (KU), XRCC4, ligase IV, and DNA-PKcs in mammals. It does not produce translocations (as opposed to the alternative nonhomologous end joining).
Identifier: GO:0097680
Synonyms: canonical nonhomologous end joining
Parent terms: is a double-strand break repair via nonhomologous end joining
